Organism: Rattus norvegicus
Source: miEAA, miRWalk GO mature

microRNAs (15):
- rno-miR-124-3p
- rno-miR-132-3p
- rno-miR-133b-3p
- rno-miR-21-5p
- rno-miR-214-3p
- rno-miR-218a-5p
- rno-miR-223-3p
- rno-miR-26a-5p
- rno-miR-290
- rno-miR-29b-3p
- rno-miR-320-3p
- rno-miR-378a-3p
- rno-miR-382-5p
- rno-miR-409a-3p
- rno-miR-494-3p

microRNA set: GO0031175 neuron projection development
